Therapeutic Target Database, discontinued target

Drugs by highest clinical status
Phase 2: AKST4290
Discontinued in Phase 1: DPC-168 (antagonist); AZD-1744 (modulator)
Preclinical: YM-344031 (antagonist); YM-355179 (antagonist)
Terminated: QAP-642 (antagonist)

Function: Binds to eotaxin, eotaxin-3, MCP-3, MCP-4, RANTES and MIP-1 delta. Subsequently transduces a signal by increasing the intracellular calcium ions level. Alternative coreceptor with CD4 for HIV-1 infection. Receptor for a C-C type chemokine.
Class: GPCR rhodopsin
Synonyms: Eosinophil eotaxin receptor; Chemokine receptor CCR3; CMKBR3; CKR3; CD193; CCR-3; CC-CKR-3; C-C CKR-3
Gene: CCR3
Target: C-C chemokine receptor type 3 (CCR3)
